Organism: Homo sapiens
Source: miEAA, NPInter precursor

microRNAs (1):
- hsa-mir-6807

microRNA set: NONHSAG021480
